Set: ADCY6
Species: Homo sapiens
Database: Harmonizome dataset Pathway Commons Protein-Protein Interactions
Description: adenylate cyclase 6. This gene encodes a member of the adenylyl cyclase family of proteins, which are required for the synthesis of cyclic AMP. All members of this family have an intracellular N-terminus, a tandem repeat of six transmembrane domains separated by a cytoplasmic loop, and a C-terminal cytoplasmic domain. The two cytoplasmic regions bind ATP and form the catalytic core of the protein. Adenylyl cyclases are important effectors of transmembrane signaling pathways and are regulated by the activity of G protein coupled receptor signaling. This protein belongs to a small subclass of adenylyl cyclase proteins that are functionally related and are inhibited by protein kinase A, calcium ions and nitric oxide. A mutation in this gene is associated with arthrogryposis multiplex congenita. [provided by RefSeq, May 2015] (NCBI Entrez Gene Database, 112)
Link: http://www.ncbi.nlm.nih.gov/gene/112
Set type: interacting protein
Association: protein-protein associations from low-throughput or high-throughput protein-protein interaction data
Measurement: association by data aggregation

Genes (38):
AKAP5, ATXN1, CHRNA7, EDN1, EDNRA, GNAI1, GNAI2, GNAI3, GNAL, GNAO1, GNAS, GNAZ, GNB3, GNG10, GNG12, GNG2, GNG3, GNG4, GNG5, GNG7, GNG8, HCN1, HCN2, HCN3, HCN4,
IQGAP1, PRKACA, PRKACB, PRKACG, PRKAR1A, PRKAR1B, PRKAR2A, PRKAR2B, PRKCE, RAF1, RAPGEF3, RAPGEF4, UBC
